PMC8627048-12938 2021 959 MOESM9 ESM.xlsx-RI-MTOR MTOR
Homo sapiens, Enrichr library Rummagene kinases

Study: PMC8627048
Set type: gene sets mined from supplementary tables of open-access papers
Resource: https://rummagene.com/

Genes (133):
ABTB1 ACAD9 ALDH16A1 AP1G2 ARHGAP9 BRAT1 BRF1 CD74 CEP350 CIB1 CIRBP CNST CNTROB COG2 CRB3 CRELD1 CSF3R CXXC1 DALRD3 DDB2 DDIT3 DDX24 DDX41 DGAT1 DHRS1
DIS3 DPP3 DYNC1I2 EDC4 EGFL8 EIF3B EMG1 EXOC3 FDXR FGD3 FHIP2B FLAD1 FLII FTSJ1 FXYD3 GFUS GGNBP2 GLYCTK GORASP1 GRK2 H3-3A H3-5 HACL2 HDAC7 HMGCS2
IDH3G IFI30 IFRD2 IL4I1 KANK1 KDM2B KLHDC4 KRTCAP2 LDHB LNX1 MAGIX MLKL MRPL32 MRPS7 MVD MXD3 MYO7B NBEAL2 NEIL1 NELFCD NR4A1 NUBP2 NUDT8 NUP62 OS9
P2RX4 PEX1 PHPT1 PI4KA PICK1 PIDD1 PILRB PISD POLM PROSER3 PSMA4 PTBP1 PTTG1IP QSOX1 QTRT1 RAB24 RANGRF RASAL3 RASSF5 RASSF7 REX1BD RFNG RMND5B RNF123 RPAIN
RPS6KB2 RTEL1 RUVBL2 SCO2 SELENOM SERPINA1 SFI1 SH3BP2 SIGLEC10 SIGLEC11 SIGLEC16 SLC25A37 SNRPB SRSF7 STAB1 STING1 STMN1 STOML2 TAF1D TAPBPL TIMM17B TMEM259 TPM1 TRIP6 TYMP
U2AF1L4 UBC UROD USF2 XAB2 YBX3 YIF1B ZG16B
